Relations of Homo sapiens SMARCA2 in curated interaction databases, through Pathway Commons

SMARCA2 interacts with ACTB (BioGRID/HPRD) [PMID 11078522, 35831314]; ACTBL2 (IntAct/BioGRID) [PMID 28514442]; ACTC1 (BioGRID) [PMID 24981860]; ACTG1 (BioGRID) [PMID 35831314]; ACTL6A (BioGRID/HPRD) [PMID 8895581, 11078522, 11839798, 12437990, 12837248, 14559996 and 6 more]; ACTL6B (IntAct/BioGRID/HPRD) [PMID 12437990, 31753913]; ACTN2 (IntAct/BioGRID) [PMID 21653829]; ACTR3 (BioGRID) [PMID 34079125]; ADD1 (BioGRID) [PMID 17074803]; ANKRD54 (BioGRID) [PMID 31753913]; ANO10 (IntAct/BioGRID) [PMID 21653829]; AOX1 (BioGRID) [PMID 31753913]; APC2 (IntAct/BioGRID) [PMID 21653829]; AR (IntAct/BioGRID) [PMID 18487222, 19762545, 28611094, 33640491, 34585037, 35785414]; ARHGAP33 (BioGRID) [PMID 31753913]; ARHGAP4 (BioGRID) [PMID 31753913]; ARID1A (IntAct/BioGRID/HPRD) [PMID 8895581, 11318604, 12200431, 12837248, 14559996, 16940996 and 9 more]; ARID1B (IntAct/BioGRID) [PMID 12200431, 22939629, 24981860, 26344197, 31753913, 35831314]; ARID2 (BioGRID) [PMID 24981860, 31753913]; ASS1 (BioGRID) [PMID 31753913]; ATF2 (IntAct) [PMID 22439931]; ATF4 (IntAct) [PMID 20111005]; ATP5PB (IntAct/BioGRID) [PMID 30021884]; BANF1 (BioGRID) [PMID 19759913]; BARD1 (BioGRID) [PMID 27591253].
SMARCA2 interacts with BAZ1A (BioGRID) [PMID 16877760]; BAZ1B (HPRD) [PMID 12837248]; BCKDHA (BioGRID) [PMID 31753913]; BCL7A (IntAct/BioGRID) [PMID 20460684, 24981860, 26344197, 28514442, 31753913, 33961781]; BCL7B (BioGRID) [PMID 24981860, 26344197, 31753913]; BCL7C (IntAct/BioGRID) [PMID 24981860, 26344197, 28514442, 31753913, 33961781]; BEND7 (IntAct/BioGRID) [PMID 25416956, 25910212]; BICRA (BioGRID) [PMID 24981860, 31753913]; BICRAL (BioGRID) [PMID 31753913]; BMI1 (BioGRID) [PMID 24457600]; BRCA1 (BioGRID/HPRD) [PMID 15034933, 27591253]; BRD2 (BioGRID) [PMID 31753913]; BRD3 (BioGRID) [PMID 30554943]; BRD4 (BioGRID) [PMID 32416067]; BRD7 (BioGRID) [PMID 24981860, 31753913, 35831314]; BRD9 (BioGRID) [PMID 24981860, 31753913]; CALU (BioGRID) [PMID 31753913]; CBX1 (BioGRID) [PMID 31753913, 36129980]; CBX5 (IntAct/BioGRID) [PMID 20011120, 20562864]; CCDC136 (IntAct/BioGRID) [PMID 21653829]; CCNB3 (BioGRID) [PMID 31753913]; CCNC (HPRD) [PMID 9710619]; CCNE1 (BioGRID) [PMID 9891079]; CDA (BioGRID) [PMID 31753913]; CDC5L (BioGRID) [PMID 20467437].
SMARCA2 interacts with CDK8 (BioGRID/HPRD) [PMID 9710619]; CDX2 (BioGRID) [PMID 19371634]; CEBPA (BioGRID/HPRD) [PMID 12757710, 15107404, 16452305]; CEBPB (IntAct/BioGRID) [PMID 10619021, 15044620, 17257825, 21638299, 22242598]; CENPA (BioGRID) [PMID 34079125]; CEP72 (IntAct/BioGRID) [PMID 21653829]; CHAF1A (BioGRID/HPRD) [PMID 12837248, 35831314]; CHD3 (BioGRID) [PMID 12453419, 28977666, 35831314]; CHD4 (BioGRID) [PMID 32744500]; CHMP2A (BioGRID) [PMID 31753913]; CIT (BioGRID) [PMID 31586073]; CLSTN2 (BioGRID) [PMID 31753913]; CMBL (BioGRID) [PMID 33961781]; CNTROB (IntAct/BioGRID) [PMID 21653829]; COQ8A (BioGRID) [PMID 31753913]; CPEB4 (BioGRID) [PMID 31753913]; CPSF2 (BioGRID) [PMID 35831314]; CREBBP (BioGRID) [PMID 21079652, 35831314]; CUL4A (BioGRID) [PMID 32235678]; CXXC1 (IntAct/BioGRID) [PMID 21653829]; DAB2IP (IntAct/BioGRID) [PMID 21653829]; DCPS (BioGRID) [PMID 29478914]; DDIT3 (BioGRID) [PMID 30962207]; DNM2 (IntAct/BioGRID) [PMID 21653829]; DNTTIP2 (BioGRID) [PMID 31753913].
SMARCA2 interacts with DPF1 (IntAct/BioGRID) [PMID 22334708, 24981860, 31753913, 33961781]; DPF2 (IntAct/BioGRID) [PMID 20460684, 22334708, 24981860, 26186194, 26344197, 28514442 and 2 more]; DPF3 (IntAct/BioGRID) [PMID 18765789, 22334708, 24981860, 26186194, 26344197, 28514442 and 3 more]; DRAP1 (BioGRID) [PMID 35831314]; E2F1 (BioGRID/HPRD) [PMID 9326598, 17255939]; E2F4 (HPRD) [PMID 12757710, 17255939]; E2F5 (HPRD) [PMID 17255939]; ECH1 (IntAct) [PMID 29426014]; ECI2 (IntAct) [PMID 29426014]; EED (BioGRID) [PMID 24457600]; EFTUD2 (BioGRID) [PMID 35831314]; ELF1 (IntAct/BioGRID) [PMID 35140242]; ELF4 (IntAct/BioGRID) [PMID 35140242]; ELF5 (IntAct/BioGRID) [PMID 35140242]; EP300 (BioGRID) [PMID 21079652]; EPAS1 (BioGRID) [PMID 23275444]; ERCC6 (BioGRID) [PMID 26030138]; ERG (IntAct/BioGRID) [PMID 35140242]; ESR1 (IntAct/BioGRID/HPRD) [PMID 9099865, 31527615]; ESR2 (BioGRID) [PMID 29509190]; ETS1 (IntAct/BioGRID) [PMID 20195357, 35140242]; ETV4 (IntAct/BioGRID) [PMID 35140242]; EZH2 (IntAct/BioGRID) [PMID 22439931, 28068325]; FAM184A (IntAct/BioGRID) [PMID 30021884]; FBP1 (BioGRID) [PMID 32041737].
SMARCA2 interacts with FHIP1B (IntAct) [PMID 34882091]; FLI1 (BioGRID) [PMID 30962207]; FMO2 (BioGRID) [PMID 22242598]; FOS (IntAct/BioGRID) [PMID 35140242]; FOXC1 (BioGRID) [PMID 34551306]; FOXI1 (IntAct/BioGRID) [PMID 35140242]; FUBP1 (BioGRID) [PMID 26344197]; GAPDH (IntAct/BioGRID) [PMID 21653829]; GATA1 (IntAct/BioGRID) [PMID 35140242]; GATA2 (IntAct/BioGRID) [PMID 35140242]; GATA3 (IntAct/BioGRID) [PMID 35140242]; GATA4 (BioGRID) [PMID 35182466]; GCC1 (IntAct/BioGRID) [PMID 21653829]; GCM1 (IntAct/BioGRID) [PMID 35140242]; GFAP (IntAct/BioGRID) [PMID 21653829]; GJD4 (BioGRID) [PMID 31753913]; GLYATL2 (BioGRID) [PMID 12437990]; GMNN (BioGRID) [PMID 17261582]; GSK3B (IntAct) [PMID 17353931]; GTF2E1 (BioGRID) [PMID 35831314]; GTF2F1 (BioGRID) [PMID 35831314]; H2AX (IntAct/BioGRID) [PMID 16932743, 20224553]; H3C1 (BioGRID) [PMID 20011120]; H3C10 (BioGRID) [PMID 20011120]; H3C11 (BioGRID) [PMID 20011120].
SMARCA2 interacts with H3C12 (BioGRID) [PMID 20011120]; H3C2 (BioGRID) [PMID 20011120]; H3C3 (BioGRID) [PMID 20011120]; H3C4 (BioGRID) [PMID 20011120]; H3C6 (BioGRID) [PMID 20011120]; H3C7 (BioGRID) [PMID 20011120]; H3C8 (BioGRID) [PMID 20011120]; HAX1 (BioGRID) [PMID 31753913]; HDAC1 (IntAct/BioGRID/HPRD) [PMID 11238380, 12453419, 17255939, 22439931, 26496610, 35831314]; HDAC2 (BioGRID/HPRD) [PMID 11238380, 12453419, 14559996, 15696166, 17255939, 35831314]; HDAC3 (HPRD) [PMID 17255939]; HDGFL2 (BioGRID) [PMID 33961781]; HIF1A (BioGRID) [PMID 15347669]; HIF1AN (IntAct) [PMID 29426014]; HIRA (BioGRID) [PMID 23602572]; HMGB1 (BioGRID) [PMID 26344197]; HNF1B (IntAct/BioGRID) [PMID 35140242]; HNF4A (IntAct/BioGRID) [PMID 35140242]; HNRNPL (BioGRID) [PMID 28611215]; HSPA5 (IntAct/BioGRID) [PMID 30021884]; HSPA8 (BioGRID) [PMID 32687490]; HSPB1 (IntAct/BioGRID) [PMID 25277244]; IL12RB2 (BioGRID) [PMID 31753913]; IL16 (BioGRID) [PMID 31753913]; IL21R (BioGRID) [PMID 31753913].
SMARCA2 interacts with IL6 (IntAct) [PMID 22334708]; IRF1 (IntAct/BioGRID) [PMID 35140242]; IRF4 (IntAct/BioGRID) [PMID 35140242]; ITPRID2 (IntAct/BioGRID) [PMID 21653829]; IYD (BioGRID) [PMID 31753913]; JOSD2 (IntAct/BioGRID) [PMID 19615732]; JUN (IntAct) [PMID 25609649]; KAT2B (BioGRID) [PMID 21079652]; KAT5 (HPRD) [PMID 17255939]; KDM1A (BioGRID) [PMID 35831314]; KHDRBS1 (IntAct/DIP/BioGRID/HPRD) [PMID 16341228]; KHSRP (BioGRID) [PMID 26344197]; KIF14 (BioGRID) [PMID 31586073]; KIF20A (BioGRID) [PMID 31586073]; KLF3 (IntAct/BioGRID) [PMID 35140242]; KLF4 (IntAct/BioGRID) [PMID 35140242]; KLF5 (IntAct/BioGRID) [PMID 35140242]; KMT2A (BioGRID) [PMID 12453419]; KPNA1 (BioGRID) [PMID 33961781]; KPNA2 (BioGRID) [PMID 33961781]; LAMC1 (IntAct/BioGRID) [PMID 21653829]; LBX1 (BioGRID/HPRD) [PMID 11078522, 12200431, 17255939, 31753913]; LHX1 (IntAct/BioGRID) [PMID 35140242]; LHX2 (IntAct/BioGRID) [PMID 35140242]; LHX3 (IntAct/BioGRID) [PMID 35140242].
SMARCA2 interacts with LHX4 (IntAct/BioGRID) [PMID 35140242]; LHX8 (IntAct/BioGRID) [PMID 35140242]; LRRC31 (BioGRID) [PMID 33005030]; MAPK4 (BioGRID) [PMID 33961781]; MAPT (IntAct) [PMID 35063084]; MBD3 (BioGRID) [PMID 12453419, 35831314]; MCM8 (BioGRID) [PMID 31753913]; MCPH1 (BioGRID) [PMID 19525936]; MDM2 (BioGRID) [PMID 25384516]; MDM4 (BioGRID) [PMID 25384516]; MECP2 (BIND/IntAct/BioGRID/HPRD) [PMID 15696166, 20093853]; MED21 (HPRD) [PMID 9710619]; MKI67 (IntAct/BioGRID) [PMID 26949251]; MLLT1 (BioGRID) [PMID 35831314]; MPRIP (IntAct/BioGRID) [PMID 21653829]; MTA2 (BioGRID) [PMID 35831314]; MYB (BioGRID) [PMID 10619021]; MYC (IntAct/BioGRID) [PMID 14559996, 29467282, 35013218, 35140242]; MYCN (BioGRID) [PMID 35013218]; MYL6 (BioGRID) [PMID 31753913]; MYO1C (BioGRID) [PMID 31753913]; MYO5B (IntAct/BioGRID) [PMID 21653829]; MYOD1 (IntAct/BioGRID) [PMID 35140242]; NCOR1 (BioGRID) [PMID 22939629]; NECAB2 (IntAct/BioGRID) [PMID 21653829].
SMARCA2 interacts with NEURL4 (IntAct) [PMID 29426014]; NFIA (IntAct/BioGRID) [PMID 35140242]; NFIB (IntAct/BioGRID) [PMID 35140242]; NFIC (IntAct/BioGRID) [PMID 35140242]; NFIX (IntAct/BioGRID) [PMID 35140242]; NHERF2 (BioGRID) [PMID 22939629]; NHLH1 (IntAct/BioGRID) [PMID 35140242]; NOL4 (BioGRID) [PMID 31753913]; NONO (BioGRID) [PMID 18042045]; NOP56 (BioGRID) [PMID 26344197]; NR0B2 (BioGRID) [PMID 15314177, 21262773, 21566081]; NR2C2 (BioGRID) [PMID 30463901]; NR3C1 (IntAct/BioGRID/HPRD) [PMID 8223438, 17043312, 20195357, 31182584]; NR4A1 (BioGRID) [PMID 33087562]; NR4A2 (BioGRID) [PMID 17043312]; NSD3 (BioGRID) [PMID 21555454]; NUP35 (BioGRID) [PMID 32344865]; NUP62 (IntAct/BioGRID) [PMID 21653829]; OR8H2 (BioGRID) [PMID 31753913]; OSMR (BioGRID) [PMID 31753913]; P3H1 (BioGRID) [PMID 35831314]; PACSIN2 (BioGRID) [PMID 35831314]; PARP1 (BioGRID) [PMID 34079125]; PAX6 (IntAct/BioGRID) [PMID 35140242]; PAX7 (IntAct/BioGRID) [PMID 35140242].
SMARCA2 interacts with PAX8 (IntAct/BioGRID) [PMID 35140242]; PAX9 (IntAct/BioGRID) [PMID 35140242]; PBRM1 (BioGRID/HPRD) [PMID 11078522, 24981860, 31753913]; PCBD1 (IntAct) [PMID 20195357]; PDCD6 (BioGRID) [PMID 27716508]; PHB1 (BIND/BioGRID/HPRD) [PMID 12065415, 15141164]; PHF10 (IntAct/BioGRID) [PMID 22334708, 22939629, 24981860, 31753913, 35831314]; PICK1 (IntAct/BioGRID) [PMID 21653829]; PITX1 (BioGRID) [PMID 17043312]; PLEKHA4 (BioGRID) [PMID 31091453]; POLR1C (BioGRID) [PMID 26344197]; POLR2A (BioGRID/HPRD) [PMID 8895581, 9710619, 11238380, 16341228, 35831314]; PPARG (IntAct/BioGRID) [PMID 35140242]; PPFIA2 (IntAct/BioGRID) [PMID 21653829]; PPIA (BioGRID) [PMID 33961781]; PPP1R12C (IntAct/BioGRID) [PMID 21653829]; PRKN (BioGRID) [PMID 35509820]; PRMT5 (BioGRID) [PMID 14559996, 35831314]; PRPF6 (IntAct/DIP/BioGRID/HPRD) [PMID 16341228]; PSMB2 (BioGRID) [PMID 22939629]; RACK1 (BioGRID) [PMID 31753913]; RAD51AP1 (BioGRID) [PMID 31753913]; RAN (BioGRID) [PMID 12453419, 35831314]; RAP1A (BioGRID) [PMID 15207703]; RB1 (BioGRID/HPRD) [PMID 9326598, 12757710].
SMARCA2 interacts with RBBP4 (BioGRID) [PMID 11238380, 12453419, 35831314]; RBBP5 (BioGRID) [PMID 35831314]; RBBP7 (BioGRID) [PMID 12453419, 35831314]; RCN2 (BioGRID) [PMID 31753913]; RELA (IntAct/BioGRID) [PMID 22334708]; RELB (IntAct/BioGRID) [PMID 28514442, 33961781]; REV3L (BioGRID) [PMID 31753913]; RIGI (BioGRID) [PMID 32513696]; RNASEH2A (BioGRID) [PMID 31753913]; RSL1D1 (IntAct/BioGRID) [PMID 30021884]; RUFY3 (IntAct/BioGRID) [PMID 30021884]; RUVBL1 (BioGRID) [PMID 11839798]; SAP18 (BioGRID) [PMID 35831314]; SAP30 (BioGRID) [PMID 12453419, 35831314]; SCN5A (BioGRID) [PMID 31753913]; SDCBP (IntAct/BioGRID) [PMID 25416956, 25910212, 26787460]; SEC22B (BioGRID) [PMID 22939629]; SEPTIN11 (BioGRID) [PMID 22939629]; SFPQ (BioGRID) [PMID 18042045]; SH3TC1 (BioGRID) [PMID 31753913]; SIN3A (BioGRID/HPRD) [PMID 11238380, 12453419, 14559996, 15314177, 15696166, 17255939 and 2 more]; SIN3B (BioGRID) [PMID 14559996]; SIRT6 (BioGRID) [PMID 34244565]; SIRT7 (BioGRID) [PMID 22586326]; SLC35G1 (BioGRID) [PMID 31753913].
SMARCA2 interacts with SLFN11 (BioGRID) [PMID 33536335]; SMARCA4 (DIP/BioGRID/HPRD) [PMID 9128241, 11078522, 12044884, 12837248, 14559996, 17255939 and 6 more]; SMARCA5 (BioGRID) [PMID 35831314]; SMARCB1 (IntAct/BioGRID/HPRD) [PMID 8895581, 9710619, 9744861, 11078522, 11238380, 12453419 and 14 more]; SMARCC1 (IntAct/BioGRID/HPRD) [PMID 8895581, 9710619, 11078522, 11238380, 12453419, 12837248 and 13 more]; SMARCC2 (IntAct/BioGRID/HPRD) [PMID 8895581, 9710619, 11078522, 12453419, 12837248, 14559996 and 11 more]; SMARCD1 (IntAct/BioGRID/HPRD) [PMID 9710619, 11078522, 12837248, 14559996, 18042045, 20305087 and 10 more]; SMARCD2 (BioGRID) [PMID 14559996, 22939629, 24981860, 26344197, 31753913, 35271311 and 1 more]; SMARCD3 (IntAct/BioGRID) [PMID 14701856, 18765789, 22939629, 24981860, 26344197, 31753913]; SMARCE1 (IntAct/BioGRID/HPRD) [PMID 8895581, 11078522, 12837248, 14559996, 15696166, 20305087 and 10 more]; SMC3 (BioGRID) [PMID 26344197]; SMURF2 (BioGRID) [PMID 23973329]; SNIP1 (IntAct/BioGRID) [PMID 15378006, 35945219]; SNW1 (IntAct) [PMID 20467437]; SOD2 (IntAct) [PMID 20195357]; SOX10 (IntAct/BioGRID) [PMID 35140242]; SOX17 (IntAct/BioGRID) [PMID 35140242]; SOX2 (IntAct/BioGRID) [PMID 23667531, 28794006, 35140242]; SOX7 (IntAct) [PMID 35016035]; SOX9 (IntAct/BioGRID) [PMID 35140242]; SP7 (IntAct/BioGRID) [PMID 35140242]; SPAG5 (IntAct/BioGRID) [PMID 21653829]; SPTA1 (BioGRID) [PMID 16889989]; SQOR (BioGRID) [PMID 31753913]; SS18 (IntAct/BioGRID/HPRD) [PMID 10072425, 11274403, 14603256, 22439931, 24981860, 26186194 and 4 more].
SMARCA2 interacts with SS18L1 (BioGRID) [PMID 24981860, 31753913]; SS18L2 (IntAct/BioGRID) [PMID 33961781, 35016035]; SSX2 (BioGRID) [PMID 11274403, 14603256, 22439931, 24981860, 26186194, 26344197 and 3 more]; SSX2B (BioGRID) [PMID 11274403, 14603256, 22439931, 24981860, 26186194, 26344197 and 3 more]; STAT1 (BioGRID) [PMID 21079652]; STAT3 (HPRD) [PMID 17255939]; STK11IP (BioGRID) [PMID 24981860]; SUPT16H (BioGRID/HPRD) [PMID 12837248, 35831314]; SUPT4H1 (IntAct/BioGRID) [PMID 21653829]; SUZ12 (BioGRID) [PMID 35831314]; SYMPK (BioGRID) [PMID 35831314]; SYT7 (BioGRID) [PMID 31753913]; TACC2 (IntAct/BioGRID) [PMID 21653829]; TAF1 (BioGRID) [PMID 12453419]; TAF6 (BioGRID) [PMID 12453419]; TAF9 (BioGRID) [PMID 12453419]; TANC2 (BioGRID) [PMID 31753913]; TBP (BioGRID) [PMID 12453419]; TBR1 (IntAct/BioGRID) [PMID 35140242]; TBXT (IntAct/BioGRID) [PMID 35140242]; TEAD1 (IntAct/BioGRID) [PMID 35140242]; TEKT1 (BioGRID) [PMID 31753913]; TERT (IntAct/DIP) [PMID 19571879]; TLE1 (IntAct) [PMID 22439931]; TLX1 (IntAct/BioGRID) [PMID 35140242].
SMARCA2 interacts with TLX3 (IntAct/BioGRID) [PMID 35140242]; TMEM59L (BioGRID) [PMID 31753913]; TMF1 (HPRD) [PMID 12044884]; TMOD3 (BioGRID) [PMID 31753913]; TNFAIP1 (IntAct/BioGRID) [PMID 21653829]; TOP2B (BioGRID/HPRD) [PMID 12837248, 22939629, 35831314]; TPM3 (BioGRID) [PMID 31753913]; TPRN (BioGRID) [PMID 31753913]; TRIM28 (BioGRID) [PMID 29955894]; TRIM33 (IntAct) [PMID 20603019]; TRIM67 (BioGRID) [PMID 36215168]; TTC7A (BioGRID) [PMID 31753913]; UQCRC1 (IntAct) [PMID 17353931]; VAX2 (BioGRID) [PMID 31753913]; VDR (HPRD) [PMID 12837248]; VIRMA (BioGRID) [PMID 29507755]; WDR5 (BioGRID) [PMID 35831314]; WDR72 (BioGRID) [PMID 31753913]; WWP2 (BioGRID) [PMID 31048545, 33961781]; XIAP (BioGRID) [PMID 31753913]; XYLB (BioGRID) [PMID 31753913]; YAP1 (BioGRID) [PMID 27684187]; YTHDC2 (IntAct/BioGRID) [PMID 30021884]; ZCCHC10 (BioGRID) [PMID 33961781]; ZIC2 (BioGRID) [PMID 31753913].
SMARCA2 interacts with ZKSCAN2 (BioGRID) [PMID 31753913]; ZMAT3 (BioGRID) [PMID 20460684]; ZMYND11 (BioGRID) [PMID 16565076]; ZNF212 (BioGRID) [PMID 31753913]; ZNF821 (IntAct/BioGRID) [PMID 21653829].
SMARCA2 is in a complex with ACTB (IntAct/CORUM) [PMID 9843504, 9845365, 10884406, 11073988, 11078522, 11790558 and 9 more]; ACTG1 (CORUM) [PMID 11078522]; ACTL6A (IntAct/CORUM) [PMID 8895581, 9843504, 9845365, 10884406, 10943845, 11073988 and 16 more]; ACTL6B (IntAct/CORUM) [PMID 9843504, 9845365, 10884406, 11073988, 11078522, 11790558 and 9 more]; ARID1A (IntAct/CORUM) [PMID 8895581, 9843504, 9845365, 10884406, 10943845, 11073988 and 12 more]; ARID1B (IntAct/CORUM) [PMID 9843504, 9845365, 10884406, 11073988, 11078522, 11790558 and 6 more]; BAZ1B (CORUM) [PMID 12837248]; BCL7A (IntAct) [PMID 9843504, 11790558, 12620226, 14681455, 23644491, 28408647 and 3 more]; BCL7B (IntAct) [PMID 9843504, 11790558, 12620226, 14681455, 23644491, 28408647 and 3 more]; BCL7C (IntAct) [PMID 9843504, 11790558, 12620226, 14681455, 23644491, 28408647 and 3 more]; BICRA (IntAct) [PMID 9843504, 11790558, 12620226, 14681455, 23644491, 28408647 and 3 more]; BICRAL (IntAct) [PMID 9843504, 11790558, 12620226, 14681455, 23644491, 28408647 and 3 more]; BRCA1 (CORUM) [PMID 10943845]; BRD7 (CORUM) [PMID 21447565]; BRD9 (IntAct) [PMID 9843504, 11790558, 12620226, 14681455, 23644491, 28408647 and 3 more]; CCNC (CORUM) [PMID 9710619]; CDK8 (CORUM) [PMID 9710619]; CHAF1A (CORUM) [PMID 12837248]; CHD3 (CORUM) [PMID 12453419]; CPSF2 (CORUM) [PMID 12453419]; CREBBP (CORUM) [PMID 9710619]; DPF1 (IntAct) [PMID 9843504, 9845365, 10884406, 11073988, 11790558, 12620226 and 5 more]; DPF3 (IntAct) [PMID 9843504, 9845365, 10884406, 11073988, 11790558, 12620226 and 5 more]; DRAP1 (CORUM) [PMID 9710619]; EFTUD2 (CORUM) [PMID 12453419].
SMARCA2 is in a complex with ERCC3 (CORUM) [PMID 9710619]; GTF2B (CORUM) [PMID 9710619]; GTF2E1 (CORUM) [PMID 9710619]; GTF2F1 (CORUM) [PMID 9710619]; GTF2H1 (CORUM) [PMID 9710619]; GTF2H3 (CORUM) [PMID 9710619]; HDAC1 (CORUM) [PMID 11238380, 12453419, 15696166]; HDAC2 (CORUM) [PMID 11238380, 12453419, 14559996]; KAT2B (CORUM) [PMID 9710619]; KDM1A (CORUM) [PMID 12453419]; KMT2A (CORUM) [PMID 12453419]; MBD3 (CORUM) [PMID 12453419]; MECP2 (CORUM) [PMID 15696166]; MED21 (CORUM) [PMID 9710619]; MTA2 (CORUM) [PMID 12453419]; PAG1 (CORUM) [PMID 21447565]; PCSK4 (CORUM) [PMID 9710619]; PHF10 (IntAct/CORUM) [PMID 9843504, 9845365, 10884406, 11073988, 11790558, 12620226 and 6 more]; POLR2A (CORUM) [PMID 9710619]; PRMT5 (CORUM) [PMID 11238380, 14559996, 21447565]; PRMT7 (CORUM) [PMID 21447565]; RAN (CORUM) [PMID 12453419]; RBBP4 (CORUM) [PMID 11238380, 12453419]; RBBP5 (CORUM) [PMID 12453419]; RBBP7 (CORUM) [PMID 12453419].
SMARCA2 is in a complex with SAP18 (CORUM) [PMID 12453419]; SAP30 (CORUM) [PMID 12453419]; SIN3A (CORUM) [PMID 11238380, 12453419, 14559996, 15696166]; SMARCA4 (CORUM) [PMID 9710619, 10943845, 11073988, 11078522, 12837248, 21447565]; SMARCA5 (CORUM) [PMID 12453419]; SMARCB1 (IntAct/CORUM) [PMID 8895581, 9710619, 9843504, 9845365, 10884406, 10943845 and 14 more]; SMARCC1 (IntAct/CORUM) [PMID 8895581, 9710619, 9843504, 9845365, 10884406, 10943845 and 18 more]; SMARCC2 (IntAct/CORUM) [PMID 8895581, 9710619, 9843504, 9845365, 10884406, 10943845 and 15 more]; SMARCD1 (IntAct/CORUM) [PMID 8895581, 9710619, 9843504, 9845365, 10884406, 11073988 and 16 more]; SMARCD2 (IntAct/CORUM) [PMID 9843504, 9845365, 10884406, 10943845, 11073988, 11238380 and 8 more]; SMARCD3 (IntAct/CORUM) [PMID 9843504, 9845365, 10884406, 11073988, 11238380, 11790558 and 6 more]; SMARCE1 (IntAct/CORUM) [PMID 8895581, 9843504, 9845365, 10884406, 10943845, 11073988 and 14 more]; SS18 (IntAct) [PMID 9843504, 11790558, 12620226, 14681455, 23644491, 28408647 and 3 more]; SUPT16H (CORUM) [PMID 12837248]; SUZ12 (CORUM) [PMID 21447565]; SYMPK (CORUM) [PMID 12453419]; TAF1 (CORUM) [PMID 12453419]; TAF12 (CORUM) [PMID 12453419]; TAF6 (CORUM) [PMID 12453419]; TAF9 (CORUM) [PMID 12453419]; TBP (CORUM) [PMID 9710619, 12453419]; TOP2B (CORUM) [PMID 12837248]; VDR (CORUM) [PMID 12837248]; WDR5 (CORUM) [PMID 12453419].